Organism: Homo sapiens
Source: CellMarker 2.0
Tissue: Nose
Condition: normal

Marker genes (1):
- CD3D (CD3 delta subunit of T-cell receptor complex): experiment (PMID 35418991)

Cell type: T cell, Nose
Cell Ontology: CL:0000084
Papers: The 19 identified clusters belonged to the following major cell subtypes as identified by signature genes (Figures 2C–M): seven T-cell clusters (CD3D+; TC1–TC6 and regulatory T cells (Treg); Figures 2C, D), two natural killer cell clusters (NCAM-1+ and KLRD1+; NK1-2; Figures 2C–F), innate lymphoid cells type 2 (IL7R+/CD3D−; ILC2; Figure 2C), B cells (CD79A+; BC; Figures 2C, G), proliferating lymphocytes (MKI67+; proLy; Figures 2C, H),. Frontiers in immunology 2022 (PMID 35418991)
